SPICLOMAZINE
Homo sapiens, DGIdb

Targets (4):
- CYP1A2 (cytochrome P450 family 1 subfamily A member 2): DTC
- CYP2D6 (cytochrome P450 family 2 subfamily D member 6 (gene/pseudogene)): DTC
- EHMT2 (euchromatic histone lysine methyltransferase 2): DTC
- GMNN (geminin DNA replication inhibitor): DTC
